Gene list: pharyngeal muscle development (GO:0043282)
Species: Caenorhabditis elegans
Database: WormEnrichr library GO Biological Process AutoRIF Predicted zscore
Set type: genes predicted for the term from their co-expression with genes already linked to it

Genes (200):
tmem-24, cpna-5, lev-10, abts-3, dgk-3, unc-79, ncx-2, pde-3, lin-2, pef-1, ckr-2, DH11.5, rig-3, frm-3, syd-1, nssp-70, unc-36, aex-3, unc-9, C26D10.6, che-3, spv-1, che-12, dlk-1, acy-3,
nlg-1, qui-1, ZK265.7, H10E21.5, tom-1, C03H5.6, lgc-39, nhr-1, zag-1, Y43F8C.3, seb-3, egl-2, rhgf-1, ncx-4, daf-5, fmil-1, sup-37, shn-1, lin-59, unc-70, egl-19, unc-14, marc-5, plc-1, hif-1,
sem-4, gbb-1, dop-5, exc-5, exp-2, apa-2, prhg-1, W05H12.1, unc-10, cdka-1, hlh-30, cfi-1, ilcr-1, lec-3, rbf-1, max-1, B0198.3, rab-3, nep-26, mrp-1, gar-2, syg-1, zfh-2, mpz-1, deb-1,
pde-4, unc-80, zoo-1, F54E4.3, T12A7.2, atln-2, kin-29, madd-2, madd-4, ptl-1, rgs-6, nrx-1, ptp-3, sipa-1, H11E01.3, dyc-1, egl-8, bug-1, F10E7.9, ida-1, gbb-2, klp-4, olrn-1, cmk-1, unc-104,
jac-1, F21D12.3, ccb-1, twk-2, jph-1, lin-14, cdh-1, tmc-1, frm-8, kin-2, F54G2.1, attf-4, T28D6.4, slo-1, nep-11, shl-1, kin-1, pdfr-1, clip-1, dmsr-1, nep-21, bam-2, unc-103, Y64G10A.7, dnbp-1,
sad-1, unc-7, hda-4, unc-1, unc-2, pde-1, unc-13, soc-2, gar-3, kcc-2, W03G11.4, tpa-1, kcnl-1, unc-41, feh-1, dep-1, mig-39, dyn-1, C29H12.6, pitp-1, unc-43, Y54G2A.26, K09F5.6, gfrl-1, sma-9,
ZK287.1, dmsr-8, unc-18, ptp-1, trk-1, F32B5.7, K05F1.6, unc-73, atgp-1, F28E10.1, T13H5.1, H01G02.3, nlr-1, cest-19, unc-49, gpcp-1, tax-6, unc-53, egl-10, T23F2.2, arcp-1, unc-82, lim-9, nep-2, lad-2,
kin-36, exc-7, unc-58, gpa-7, ldb-1, trp-2, plx-2, inx-1, aat-5, tag-278, dgk-5, unc-44, acy-1, camt-1, dgk-1, jnk-1, cdk-14, rrc-1, hlb-1, rpy-1, jip-1, fln-2, mfsd-6, ctbp-1, tba-5
